malate-aspartate shuttle
Bos taurus, Gene Ontology annotations

The process of transferring reducing equivalents from NADH in the cytosol to the mitochondria via malate. Cytosolic aspartate aminotransferase converts aspartate to oxaloacetate, and cytosolic malate dehydrogenase uses NADH to convert oxaloacetate to malate in the cytosol; the malate-alpha-ketoglutarate carrier then transports the malate into the mitochondria where mitochondrial malate dehydrogenase uses NAD to convert malate back to oxaloacetate; the electrons on the reduced NADH are then available for use in the electron transport chain; mitochondrial aspartate aminotransferase converts oxaloacetate to aspartate, and the glutamate-aspartate carrier transports the aspartate back to the cytosol to complete the cycle.

Identifier: GO:0043490
Synonyms: malate aspartate shuttle; malate/aspartate shuttle; malate:aspartate shuttle
Parent terms: is a NAD+ metabolic process
Aspect: biological process
Evidence codes: IBA biological aspect of ancestor; IEA electronic annotation

Genes annotated directly (2):
- MDH1 (malate dehydrogenase 1): involved in, IBA; IEA
- SLC25A22 (solute carrier family 25 member 22): involved in, IBA

Genes annotated directly: involved in, IEA (5):
- GOT1 (glutamic-oxaloacetic transaminase 1)
- MDH2 (malate dehydrogenase 2)
- SLC25A11 (solute carrier family 25 member 11)
- SLC25A12 (solute carrier family 25 member 12)
- SLC25A13 (solute carrier family 25 member 13)
